# GOMF_OXIDOREDUCTASE_ACTIVITY_ACTING_ON_METAL_IONS

Organism: Mus musculus
Source: MSigDB 2026.2.Mm, GO molecular function

oxidoreductase activity, acting on metal ions

Members (23):
- Fth1 (ferritin heavy polypeptide 1)
- Fthl17b (ferritin, heavy polypeptide-like 17, member B)
- Steap3 (STEAP family member 3)
- Fxn (frataxin)
- Cp (ceruloplasmin)
- Hephl1 (hephaestin-like 1)
- Cyb561d1 (cytochrome b-561 domain containing 1)
- Steap2 (six transmembrane epithelial antigen of prostate 2)
- Ftdc2 (ferritin domain containing 2)
- Mtrr (5-methyltetrahydrofolate-homocysteine methyltransferase reductase)
- Cyb561 (cytochrome b-561)
- Ftmt (ferritin mitochondrial)
- Cybrd1 (cytochrome b reductase 1)
- Cyb561d2 (cytochrome b-561 domain containing 2)
- Fthl17c (ferritin, heavy polypeptide-like 17, member C)
- Frrs1 (ferric-chelate reductase 1)
- Por (cytochrome p450 oxidoreductase)
- Fthl17e (ferritin, heavy polypeptide-like 17, member E)
- Steap4 (STEAP family member 4)
- Heph (hephaestin)
- Cyb561a3 (cytochrome b561 family, member A3)
- Mmachc (methylmalonic aciduria cblC type, with homocystinuria)
- Fthl17f (ferritin, heavy polypeptide-like 17, member F)

Exact source: GO:0016722
